mannose-1-phosphate guanylyltransferase (GTP) activity
Pseudomonas aeruginosa PAO1, Gene Ontology annotations

Catalysis of the reaction: alpha-D-mannose 1-phosphate + GTP = diphosphate + GDP-alpha-D-mannose.

Identifier: GO:0004475
Synonyms: GTP:mannose-1-phosphate guanylyltransferase activity
Parent terms: is a guanylyltransferase activity
Aspect: molecular function
Evidence codes: IBA biological aspect of ancestor; IDA direct assay; IEA electronic annotation

Genes annotated directly (3):
- algA (bifunctional mannose-1-phosphate guanylyltransferase/mannose-6-phosphate isomerase): enables, IDA PMID:1846611; IEA; IBA
- pslB (biofilm formation protein PslB): enables, IEA; IBA
- wbpW (phosphomannose isomerase/mannose-1-phosphate guanylyl transferase): enables, IEA; IBA
